Kinase: PRKCZ (protein kinase C zeta)
Organism: Homo sapiens
Source: KEA3, PhosD.All library
Content: substrates predicted by PhosD

Predicted substrates (1351):
ABI1, ABL1, ABL2, ABLIM1, ACIN1, ACTN1, ACTN2, ACTN4, ACVR1, ACVR2A, ADAP1, ADD1, ADD2, ADD3, AFAP1, AFAP1L1, AFDN, AGAP3, AHR, AIP, AIRE, AJUBA, AKAP13, AKAP17A, AKAP8,
AKT1, AKT2, AKT3, ALK, ALS2, ALYREF, AMBRA1, AMFR, ANKRD11, ANKRD28, ANKRD7, ANKS1A, ANKZF1, AP2A1, AP2A2, AP5Z1, APAF1, APBA2, APBB1, APC, APEX1, APEX2, APIP, APPL1, APPL2,
AR, ARAF, ARF1, ARF5, ARF6, ARHGAP21, ARHGEF1, ARHGEF2, ARHGEF7, ARNT, ARNT2, ARRB1, ARRB2, ASAP1, ASAP2, ASB10, ASB12, ASB13, ASB2, ASB4, ASCC1, ASCC2, ASCC3, ATAD2, ATF2,
ATF7IP, ATM, ATR, ATXN7, AURKA, AURKB, AXL, BAG1, BAG3, BAHD1, BAIAP2, BARD1, BAZ1B, BCAR1, BCAR3, BCL10, BCL11A, BCL11B, BCL3, BCOR, BCR, BIN1, BIRC2, BIRC3, BIRC6,
BIRC7, BIRC8, BLK, BLNK, BMI1, BRAF, BRAP, BRCA1, BRWD1, BSPRY, BTK, BTRC, BUB1B, CAB39, CAB39L, CABP1, CACNB1, CAMK1, CAMK2A, CAMK2B, CAMK2D, CAMK4, CAMKK1, CAND1, CAPN1,
CAPN2, CARD11, CARD8, CASP1, CASP10, CASP3, CASP4, CASP6, CASP7, CASP8, CASP8AP2, CASP9, CBL, CBLB, CBLC, CBLL1, CCAR1, CCDC33, CCNF, CD19, CD2AP, CD33, CD4, CD79A, CD8A,
CDC20, CDC40, CDC42, CDC42BPB, CDC5L, CDC6, CDK1, CDK10, CDK11B, CDK12, CDK14, CDK16, CDK17, CDK18, CDK2, CDK20, CDK3, CDK4, CDK5, CDK6, CDK7, CDK9, CDKL2, CDKL3, CDKN2A,
CEBPZ, CEP170, CEP170B, CERT1, CFLAR, CFTR, CGN, CHD3, CHD4, CHD7, CHEK1, CHEK2, CHFR, CHUK, CIAO1, CIP2A, CIRBP, CISH, CLASP1, CLASP2, CLIC5, CLK1, CLK2, CLK3, CLTC,
CMTM5, CNOT9, CNTN2, COP1, COPS2, COPS3, COPS4, CORO1B, CORO1C, CREBBP, CRIP2, CRK, CRKL, CRNKL1, CRX, CSF1R, CSF2RA, CSF2RB, CSK, CSNK1A1, CSNK1E, CSNK1G1, CSNK1G2, CSNK2A1, CSNK2A2,
CTCFL, CTNNB1, CTNNBL1, CTNND1, CTNND2, CTTN, CTTNBP2, CUL1, CUL2, CUL3, CUL4A, CUL4B, CUL5, CUL7, CWC22, CYTH1, CYTH2, CYTH3, DAAM1, DAB2, DAB2IP, DAPK1, DAPK3, DAXX, DBNL,
DCAF1, DCAF10, DCAF11, DCAF12, DCAF13, DCAF4, DCAF5, DCAF6, DCAF7, DCAF8, DCC, DCUN1D1, DDB1, DDB2, DDR1, DGKD, DHX15, DIDO1, DLC1, DLG4, DLX3, DMAP1, DMD, DMWD, DNAAF4,
DNAJC13, DNM1, DNM2, DNM3, DNMT1, DNMT3A, DNMT3B, DOCK11, DOCK4, DOK1, DPF1, DPF2, DPF3, DSTYK, DTNA, DTNB, DVL2, DVL3, DYNC1H1, DYRK1A, DYRK1B, DYRK2, E2F1, E2F2, E2F3,
E2F4, ECT2, EDAR, EDARADD, EED, EEF2K, EFTUD2, EGFR, EGR1, EHMT1, EHMT2, EIF2AK2, EIF2AK3, EIF2AK4, EIF2S1, EIF3E, EIF3I, EIF4G1, EIF5A, EIF5B, EIPR1, ELAVL1, ELF1, ELF4, ENAH,
EP300, EP400, EPAS1, EPB41, EPB41L1, EPB41L2, EPB41L3, EPHA2, EPHA8, EPHB1, EPM2A, EPOR, EPS15, EPS8, ERBB2, ERBB4, ERG, ERN1, ESR1, ESR2, ESRRA, ESRRB, ESRRG, ETS1, ETS2,
EWSR1, EZH2, EZR, F11R, FADD, FAF2, FAS, FBXW2, FBXW4, FBXW5, FBXW7, FBXW8, FCGR1A, FER, FES, FGD1, FGFR2, FGR, FHL1, FHL3, FKBP4, FKBP5, FKBP8, FLI1, FLNA,
FLNC, FLT1, FLT3, FN1, FNBP1, FNDC11, FOXD4L6, FOXK1, FOXO1, FOXO3, FOXP1, FRMD6, FRS2, FRYL, FUS, FXR2, FYB1, FYN, GAB1, GAB2, GABPA, GABPB1, GATA1, GATA3, GATA4,
GATA6, GCN1, GEM, GFI1, GHR, GLI1, GLI3, GLRX3, GMIP, GNB1, GNB5, GPN1, GPRASP1, GPS1, GRAP2, GRB10, GRB14, GRB2, GRK2, GRK5, GRK6, GRWD1, GSK3A, GSK3B, GSTK1,
GSTP1, H1-1, H1-2, H1-3, H1-4, H1-5, H1-6, HAND1, HAND2, HCFC1, HCK, HCLS1, HDAC6, HES1, HGS, HIC1, HIF1A, HINFP, HIP1, HIPK1, HIPK2, HIPK3, HIVEP3, HLA-A, HLA-B,
HLCS, HLTF, HMGB1, HNF1A, HNF4A, HNF4G, HNRNPA0, HNRNPA1, HNRNPA2B1, HNRNPD, HNRNPH1, HNRNPK, HNRNPL, HNRNPM, HOMER3, HOXA1, HOXA9, HOXB4, HOXC11, HOXD3, HRAS, HSF1, HSF2, HSPBP1, HTATSF1,
HTT, IBTK, ICAM1, IFI16, IFIT1, IFIT2, IFIT3, IGF1R, IGSF8, IKBKB, IKBKE, IL3RA, IL4R, IL6ST, IL7R, ILK, ING1, ING3, ING4, INPP5D, INPPL1, INSR, INVS, IPO11, IQGAP1,
IQGAP2, IRAK1, IRF1, IRF2, IRF3, IRF4, IRF5, IRF7, IRF8, IRF9, IRS1, IRS2, IRS4, ISG15, ISL1, ITCH, ITGB4, ITK, ITSN1, ITSN2, JAK1, JAK2, JAK3, JAM2, KANK1,
KANK2, KAT2A, KAT2B, KATNA1, KCNH2, KCNJ11, KCNJ4, KDM1A, KDM2A, KDR, KHDRBS1, KHDRBS2, KHDRBS3, KIF13B, KIF1A, KIF1B, KIF1C, KIT, KLC1, KLC2, KLC3, KLC4, KLF4, KLF5, KLF6,
KLF9, KPNA2, KPNA3, KPNA4, KPNB1, KSR1, L1CAM, LARP1, LASP1, LATS1, LATS2, LCK, LCP2, LIG4, LIMA1, LIMS1, LIN28A, LLGL1, LMO4, LMO7, LNX2, LRFN1, LRIG1, LRRK1, LRRK2,
LRWD1, LSR, LTK, LYN, LYST, MACF1, MAGI1, MALT1, MAP2K1, MAP2K2, MAP2K5, MAP2K6, MAP3K1, MAP3K11, MAP3K13, MAP3K14, MAP3K2, MAP3K20, MAP3K21, MAP3K3, MAP3K5, MAP3K7, MAP3K8, MAP4K1, MAP4K2,
MAP4K5, MAPK1, MAPK10, MAPK14, MAPK3, MAPK6, MAPK7, MAPK8, MAPK8IP2, MAPK9, MARK1, MARK2, MARK3, MARK4, MAST2, MATR3, MCF2, MCM5, MCM7, MCRS1, MDC1, MDM4, MEIS2, MELK, MEOX2,
MEP1B, MET, MEX3B, MEX3C, MEX3D, MIB1, MICALL1, MIER1, MINK1, MIS18BP1, MITF, MLXIP, MMS19, MNAT1, MOS, MPP1, MPRIP, MST1R, MSX1, MTA1, MTA2, MTOR, MTPN, MUL1, MYB,
MYBBP1A, MYBL2, MYC, MYCBP2, MYCN, MYH10, MYH11, MYH14, MYH2, MYH9, MYL12A, MYL3, MYL6B, MYL9, MYLK, MYLK2, MYO1B, MYO1C, MYO1E, MYO6, MYOD1, MYOG, NAIP, NAV1, NCF4,
NCK1, NCK2, NCKIPSD, NCOA1, NCOA2, NCOA3, NCOR1, NCOR2, NEB, NEBL, NEDD4, NEDD4L, NEDD8, NEDD9, NEK1, NEK6, NELFE, NF1, NF2, NFATC1, NFATC2, NFATC2IP, NFATC3, NFKB1, NFKB2,
NFKBIA, NFKBIB, NFKBIE, NFX1, NGFR, NHLRC1, NKRF, NKX2-1, NKX3-1, NLRP1, NLRP12, NLRP2, NOD1, NOTCH1, NOTCH3, NOX5, NPAS2, NR0B2, NR1H2, NR1H3, NR1H4, NR1I2, NR1I3, NR2C1, NR2C2,
NR2E1, NR2F1, NR3C1, NR3C2, NR4A1, NR4A3, NR5A1, NR5A2, NSD1, NSD2, NSD3, NTPCR, NTRK1, NTRK2, NUAK1, NUCLEOLIN, NUFIP1, NUMB, NUP43, NXF1, OCLN, OCRL, OGT, ONECUT1, ORC1,
OSBP, OSBPL3, OSTF1, OTUD7B, P4HB, PA2G4, PABPC1, PACSIN3, PAIP1, PAK1, PAK2, PAK4, PAN2, PARD6A, PARD6B, PARD6G, PAX3, PAX5, PAX9, PBX1, PCBP1, PCBP2, PCBP3, PDCD11, PDCD4,
PDCL2, PDGFRA, PDGFRB, PDLIM2, PDLIM4, PDLIM7, PDPK1, PEA15, PEF1, PEG3, PER3, PGR, PHC2, PHF10, PHIP, PHKG2, PHLDB2, PHLPP1, PHOX2A, PI4KB, PIAS3, PIAS4, PIDD1, PIK3C2A, PIK3C3,
PIK3CA, PIK3CB, PIK3CG, PIK3R1, PIK3R2, PIK3R3, PIK3R4, PIM1, PIN1, PKN1, PKP2, PLA2G4A, PLAGL1, PLCB1, PLCG1, PLCG2, PLD1, PLD2, PLEKHA5, PLEKHA7, PLK1, PLRG1, PML, PNKP, POGZ,
POLR2H, POT1, POTEE, POU2F1, POU5F1, PPARA, PPARD, PPARG, PPARGC1A, PPFIA1, PPFIBP1, PPP1R13L, PPP1R16A, PPP1R8, PPP2R1A, PPP2R1B, PPP2R2B, PPP2R3C, PPP2R5C, PPP2R5D, PPP4R3B, PPP5C, PRDX1, PRDX3, PRKAA1,
PRKAA2, PRKACA, PRKCA, PRKCB, PRKCD, PRKCE, PRKCG, PRKCH, PRKCI, PRKCQ, PRKCZ, PRKD1, PRKD2, PRKDC, PRKG1, PRKN, PRMT2, PRMT3, PRP4K, PRPF4, PRPF40A, PRPF6, PSMA1, PSMA2, PSMA3,
PSMA4, PSMA5, PSMA7, PSMC1, PSMC4, PSMC5, PSMD1, PSMD10, PSMD2, PSMD6, PTBP1, PTK2, PTK2B, PTPN11, PTPN13, PTPN14, PTPN3, PTPN6, PTPRB, PTPRF, PTPRG, PTPRJ, PTPRK, PTPRO, PTPRU,
PTPRZ1, PUF60, PUM1, PWP1, PXN, PYCARD, QKI, R3HDM1, R3HDM2, RAB11A, RAB11FIP1, RAB11FIP2, RAB11FIP5, RAB8B, RAC1, RAC3, RACGAP1, RACK1, RAD23A, RAD23B, RAD51, RADIL, RAF1, RAG1, RAI14,
RALGPS2, RALY, RAN, RAPGEF4, RARA, RARB, RARG, RASAL2, RASGRF1, RASGRP3, RASSF1, RBBP4, RBBP5, RBBP7, RBFOX2, RBM10, RBM17, RBM39, RBM4, RBM41, RBM42, RBM7, RBM8A, RBMX, RBMY1F,
RBPJ, RBSN, RBX1, RCHY1, RCOR3, REL, RELA, RELB, REM1, REPS1, REPS2, RERE, REST, RET, RFC1, RFC4, RFC5, RFX1, RFX3, RGS3, RGS7, RHEB, RHEBL1, RHOA, RHOQ,
RICTOR, RIF1, RIGI, RIMS1, RIMS2, RIN1, RIOK1, RIOK2, RIOK3, RIPK1, RIPK2, RIPK3, RMDN3, RND3, RNF11, RNF168, RNF185, RNF19A, RNF2, RNF20, RNF25, RNF31, RNF41, RNF7, RNF8,
RNPS1, ROCK1, RORA, RPA1, RPA2, RPA3, RPAP3, RPH3A, RPH3AL, RPL23A, RPS11, RPS3, RPS6KA1, RPS6KA2, RPS6KA3, RPS6KA5, RPS6KB1, RPTOR, RRAD, RRAS2, RSF1, RTKN, RUFY1, RUNX1, RUNX2,
RUVBL1, RUVBL2, RXRA, RXRB, RXRG, S100A2, S100A6, S100P, SAAL1, SAFB, SAMD4A, SAMD4B, SAMHD1, SAMSN1, SARM1, SART3, SASH1, SAV1, SBK1, SCAF11, SF1, SF3A1, SF3A2, SF3B3, SF3B4,
SF3B6, SFN, SFPQ, SGK1, SGTA, SH2B2, SH2D4A, SH3BP2, SH3BP4, SH3GL2, SH3GL3, SH3GLB1, SH3KBP1, SH3PXD2A, SH3RF1, SH3RF3, SHANK1, SHANK2, SHC1, SHKBP1, SIK1, SIK2, SIM2, SIX3, SLA,
SLA2, SMAD1, SMAD2, SMAD3, SMAD4, SMAD5, SMAD6, SMAD9, SMARCA2, SMARCA4, SMARCAD1, SMARCC1, SMARCC2, SMARCD1, SMARCD2, SMARCD3, SMG1, SMURF1, SMURF2, SNAI2, SNCAIP, SNIP1, SNRK, SNRNP200, SNRNP40,
SNRNP70, SNRPA, SNTB2, SNX18, SOCS1, SOCS6, SORBS1, SORBS2, SORBS3, SOS1, SP1, SP2, SP3, SP4, SPAG1, SPG7, SPI1, SPOP, SPTA1, SPTAN1, SPTBN1, SQSTM1, SRC, SREBF1, SREBF2,
SREK1, SRGAP2, SRPK1, SRPK2, SRPK3, SRSF1, SRSF10, SRSF11, SRSF2, SRSF3, SRSF4, SRSF5, SRSF9, STAC, STAM, STAP1, STAP2, STAT1, STAT3, STAT4, STAT5A, STAT5B, STAT6, STIP1, STK11,
STK3, STK38, STK38L, STK39, STRADA, STRADB, STUB1, SUMO1, SUMO2, SUMO3, SUMO4, SUZ12, SVIL, SYK, SYNCRIP, SYNGAP1, SYT1, TAF1, TAL1, TANC2, TAOK1, TAOK3, TAP1, TARDBP, TBC1D1,
TBC1D4, TBK1, TBL1X, TBP, TBX21, TCERG1, TCF3, TCF4, TDP2, TEK, TEP1, TERF1, TERF2IP, TES, TESK1, TESK2, TFAP4, TFE3, TGFBR1, TGFBR2, TGM2, THRA, THRB, TIAM1, TJP1,
TJP2, TLE1, TLE2, TLX2, TNFRSF10A, TNFRSF10B, TNFRSF1A, TNFRSF25, TNIK, TNK2, TNPO3, TNS4, TOMM70, TOPORS, TP53, TP53BP2, TP63, TP73, TRADD, TRAF1, TRAF2, TRAF3, TRAF4, TRAF5, TRAF6,
TRAIP, TRIB3, TRIM21, TRIM23, TRIM24, TRIM27, TRIM28, TRIM29, TRIM31, TRIM32, TRIM33, TRIM37, TRIM40, TRIM41, TRIM5, TRIM8, TRIP10, TRIP6, TRPC3, TRPM6, TRPM7, TRPV1, TSC2, TTC28, TTC3,
TTI1, TTI2, TTN, TWIST1, TYK2, U2AF1, U2AF2, UBASH3A, UBASH3B, UBB, UBD, UBL4A, UBQLN2, UBQLN4, UBXN1, UBXN7, UHRF1, ULK1, ULK2, UNC5CL, USF2, USP14, USP32, USP39, USP45,
USP49, USP7, UTP18, UTRN, VASP, VAV1, VAV2, VAV3, VCAM1, VCP, VDR, VPS11, WAS, WASL, WBP4, WDCP, WDR20, WDR48, WDR6, WDR62, WDR77, WDTC1, WEE1, WNK1, WRAP73,
WSB2, WWC1, WWOX, WWP2, XIAP, YAP1, YBX1, YES1, YWHAB, YWHAE, YWHAG, YWHAH, YWHAQ, YWHAZ, YY1, ZAP70, ZBTB1, ZBTB16, ZBTB25, ZBTB43, ZBTB7A, ZBTB7B, ZDHHC17, ZEB2, ZFP57,
ZFPM2, ZHX1, ZMYND11, ZNF10, ZNF133, ZNF140, ZNF197, ZNF2, ZNF224, ZNF274, ZNF277, ZNF350, ZNF354A, ZNF382, ZNF384, ZNF385A, ZNF420, ZNF496, ZNF512B, ZNF646, ZNF689, ZNF71, ZNF74, ZNF827, ZRSR2,
ZYX
